Organism: Homo sapiens
Source: ChEA3 tissue library, innate immunity
Content: genes co-expressed with the factor in samples of this tissue

Co-expressed genes (300):
RSBN1, ZNF260, ZNF772, RAB39B, SNAPC3, TCEA1P2, GLDC, ANKRD46, G3BP2, CDKN1B, DHX40, NUDT21, NSD3, AASDHPPT, VTA1, DDX6, CEP97, SPAST, ANKIB1, SEPTIN7, ZNF160, RPRD1A, CLASP1, TTBK2, CSDE1,
ZFP90, TRMT11, ZNF292, ZRANB1, ZFP14, WDR47, USP47, SET, TP53BP1, ASCC1, APPBP2, HLTF, ZNF253, CEP290, CBX5, IFT57, ZFP1, SLC30A9, OGA, MARCHF6, TPR, ANGEL2, ZFP30, PCNX4, CETN3,
FER, ANKRD13C, SERINC1, BEND5, KDM3A, NFYB, MATR3, SCRN3, ZNF181, TMTC4, AKAP9, ANKMY2, CEP57, ELAPOR2, SMC3, STAU2, ZNF558, PHF3, ZC3H6, ATAD1, FAM169A, SLC25A4, ATL1, EBF1, SUCO,
HACE1, ATXN7L3B, ZKSCAN1, KLHL28, PDS5B, KIF27, BTRC, TCF12, BRD3OS, ACBD5, ZNF606, DENND5B, TNKS, SCAMP1, RNF20, PPM1B, PCMTD2, VEZT, RABGAP1, FXR1, RCBTB1, TAF9B, TRIM37, TRIM23, CLCC1,
EXOC5, DZIP3, TMEM170A, KLF12, EFCAB7, TMEM106B, OSBPL9, ATRX, CH17-258A22.4, TLCD5, SCAPER, KATNAL1, SPIN1, MIB1, MAPK8, LANCL1, IFT70A, NR3C2, NONO, NUCKS1, SBF2, PJA2, SENP2, ZNF608, CSNK2A1,
ZNF532, ZNF286A, ZNF197, KDM3B, SLC39A10, ZNF607, GNPDA2, CLASP2, FBXW11, CANX, EIF4A2, DDHD2, AP3B2, GARRE1, PRKAB2, ZNF770, TMOD2, RFX3, CASC3, FNBP1L, CDK14, DPYSL2, KIF3A, RANBP6, ZNF25,
PLCB1, OBI1, ZNF12, KLHL7, ZNF827, RUFY3, NKAPD1, EGLN1, CCP110, PTPRG, BTBD10, ERC1, PGK1, SOX4, RAD17, PREPL, CBX1, RSPRY1, HBS1L, ZNF354C, KDM5B, NBEA, DNAJC18, AASS, TMEM14A,
FAT3, IPMK, NEK1, TSPAN6, ZSWIM5, SCN3A, CHD6, IGSF3, PDIK1L, PYGO1, SCRN1, NBAS, MSANTD4, ZNF711, MBOAT2, GAB1, ZBTB41, AZIN1, NAP1L1, RBBP4, CLCN3, KIT, TMEM231, SUN1, WDR27,
ANKRD26, TMEM169, B3GALNT1, PRKCE, MAGI3, FRMD3, RSF1, CECR2, ADAM22, CASD1, CEP19, PGM1, TOP2B, ARHGEF9, LRCH2, ATRNL1, FZD3, KIAA1958, CLNS1A, ZMYND11, MTX3, ZNF638, KIFAP3, KLHL9, PLEKHG1,
CD200, ROBO2, LSM14A, CRACD, UNC119B, RIMS1, EPHA7, RFC1, PHF6, USP22, TRIM2, BEX2, CKAP5, ROBO1, RAB3C, LNPK, ZNF148, CCNG2, ALKBH8, FOXP2, GRIA3, YWHAZ, TTLL7, ZNF678, ARPP19,
ELAVL2, HSPA13, COPS2, ASXL3, TCAF1, CD24, ZNF470, APC, HSF2, TTC3, PTPRN2, SLC39A6, ADGRB3, DACH1, PARD3B, AKT3, CASK, CNTN4, ZNF644, RORA, KLHDC2, NF1, MCC, RAB9B, LIX1L,
HMGN1, MACROD2, XPR1, RCN2, PNMA8A, KCTD3, CAMK2D, ZFTA, CAMLG, SLC12A2, TUBE1, KIF21A, SYT16, MRFAP1L1, RALGPS2, CACNA2D1, EML5, PCLO, AP2B1, SMAD5, MLF1, CSRNP3, ARHGAP5, PCDH17, IDS

Transcription factor: ZNF627 (zinc finger protein 627)
